# microtubule binding (GO:0008017)

Organism: Caenorhabditis elegans
Source: WormEnrichr library GO Molecular Function GeneRIF
Set type: genes linked to the term through PubMed papers that mention both

Genes (91):
unc-53, gpa-1, arl-8, unc-33, mec-2, rack-1, ubr-4, lin-5, mbd-2, let-7, dlg-1, rab-8, zyg-8, dnc-1, elpc-3, rsa-1, dhc-1, lin-41, dys-1, unc-16, goa-1, ced-10, zyg-9, rpm-1, cyk-4,
spas-1, knl-1, air-1, paa-1, tcc-1, arx-7, cls-2, plk-1, let-99, sas-6, rab-10, mei-2, let-92, gpr-1, arl-13, ran-1, tbb-4, eff-1, par-5, bmk-1, spdl-1, bicd-1, msp-51, elpc-1, nmy-2,
efa-6, ced-7, rsa-2, spd-1, chc-1, dma-1, unc-104, dyrb-1, elp-1, knl-2, unc-116, ptl-1, ska-1, unc-44, zen-4, mec-12, osm-3, vps-39, mig-10, lgg-1, rab-11.1, cls-1, pkc-3, dhc-3, gpr-2,
ndc-80, rac-2, vab-10, ptrn-1, tba-5, skn-1, ced-9, lgg-2, nphp-2, zyg-1, sas-5, cls-3, tac-1, mei-1, dapk-1, sec-10
